Colon PC/JW PDB:201061 PC JW CRC65
Homo sapiens, Enrichr library ProteomicsDB 2020

Set type: proteins with high abundance in a cell line or tissue by mass spectrometry
Resource: https://www.proteomicsdb.org/

Genes (379):
NPEPL1 B3GNT2 ZNF770 NCOA6 SEPTIN8 ST14 POF1B DYNC1I1 PHYH ELF3 SLC7A8 S100P TMEM164 CLSTN1 ABRACL PLEKHA7 EPS8L3 TSLIG3C PFKFB2 RIPK3 SAR1B TSPYL1 ABHD11 SACK1F PLS1
ALDH2 NAA38 CEP128 EPS8L1 SHROOM1 MRPL14 TYW5 LPIN1 MKRN1 SEMA4B STARD13 HNMT ARHGAP26 PDCL3 ZBTB2 LMO7 ASB9 ARHGEF10L CYCS OAS3 B4GALT7 IRF2BP2 MAFF BKGD COL17A1
GIPC1 TNRC6C ADAP1 ENTPD5 KIAA1671 STIM2 ANKRD54 VIL1 CLINT1 ALDH1B1 PLEKHA6 ALG13 RGL2 ZNRF2 ICA1 SCAND1 MANSC1 ETHE1 PRR15 FZD6 TRIM14 BCAS1 HPDL PLXNA2 STBD1
HMGCS2 SREBF2 RAP2A NEO1 FHIP1B PSME1 SULT2B1 CASK LAD1 AKR7A3 IQGAP3 SACK1B RUSC1 AGMAT MLKL NABP2 REPIN1 ITGA6 INPP4B MCL1 DBI DTX3L GSKIP HEPH ZKSCAN1
LARP6 COXFA4L3 PDXK PNMA2 BCL2L15 SLC12A2 EVPL TPX2 KRT23 ENDOG ANKRD22 OASL PDZD11 NSUN5 MZT1 UBE2A CLPP OTUD7B PRDX5 KRT20 FABP1 MST1R SHROOM2 PPA1 GNPTAB
NBR1 C6orf120 TPCN1 PARP4 NUDT14 SPRR1B REST PPP1R1B MSRB2 MAPRE3 LATS1 FAT1 B2M CSTB BLTP3A TNS4 ARID5B IRAK1 NDEL1 ARHGAP39 UBE2B ITGB6 ABCC3 PNP GLB1L2
VPS54 ADAM9 TSPAN8 ATP1B1 EPHA1 LGALS4 DDX60 PEX13 ATP7A BCOR LIN54 PDXDC1 TPRN SELENBP1 GCHFR STEAP1 ACP6 PGLS TNRC18 MRPL16 TSC22D1 TST ATP9A PHF21A DPEP1
TJP3 PRPS2 FARP2 CTNNB1 ZFP62 EEPD1 TSPAN1 USH1C USP40 DNAJC25 DECR2 CADPS DLG1 LMTK2 XYLB CEACAM5 CLMN TMEM165 PJA1 SLC7A6 WIPF2 TMEM128 NHSL3 ATP8B1 STS
ACSS2 CDH17 GFUS CHFR FCER1G ZNF503 CASZ1 CEACAM1 CTNND1 CALB1 FKBP4 PCDH1 ST3GAL4 IARS2 ARHGAP8 AMACR VMA21 NEBL SORBS2 TRERF1 RIGI PDE3B MPST TBX3 SDCBP
LRRC1 PCK1 SCEL TXN MICALL2 PACS2 EMD MYH14 SHB HNF4A PAM PRR15L FABP5 HTATIP2 LDAF1 CNNM4 FBXO11 DYNC1LI2 CHCHD10 TUFT1 MTO1 GPA33 NAAA ZNF511 EPB41L4B
RNF170 REPS2 MPP7 LYST EPDR1 HMGB2 IRF6 EPC1 ARFIP1 CMPK2 ETV3 FOXP1 DLG3 TPD52 CAB39L ACSM3 DOCK6 PYROXD1 PCMTD1 CHCHD4 HKDC1 SLC20A2 ACAA1 AKTIP EFNB1
R3HDM4 MUC13 FXYD3 POLI SMAD5 PNPO TARBP1 LSS NFAT5 SERPINB5 ABCD4 SLC26A6 GAN ARHGAP32 CHDH BARD1 PTRH1 SFXN4 ZDHHC6 ARSL MYO15B DHRSX SORD SPINT1 RBM47
ATN1 GRHL2 MTRF1L TTC38 AKAP1 MYO7B SYPL1 TRIM2 CDCP1 TSPAN15 NECAP1 DTD2 C1orf116 PANK1 ARHGEF5 TMSB4X HDHD3 LGALS3 USP54 PHF12 AFF4 ANKS4B S100A6 PCLO ASS1
GALNT4 FLNB MET HACL2 OCRL DGAT1 ZNF629 DTX2 RAB11A SIK2 WWC3 FMN1 CSPP1 MVP GNE MLXIP TTC21B SH3D19 PDZD8 TMCO4 ANKRD10 GALNT5 TOR1B PTPRK DIAPH2
ME1 MTG1 JPH1 SP2 RPP25 PLEK2 CMTM4 AHDC1 TIMM8A CDH1 NUDT15 ACSL5 PKP3 COX19 FLVCR1 ADCK5 ERF MIMS2 DAB2IP WASH6P SLC6A6 CLDN3 PIK3C2B PRSS8 CGREF1
KLF5 SYAP1 ITGB8 EPB41L2
